Organism: Homo sapiens
Source: miEAA, miRPathDB KEGG mature

microRNAs (8):
- hsa-miR-106a-5p
- hsa-miR-146a-5p
- hsa-miR-199a-5p
- hsa-miR-200c-5p
- hsa-miR-223-3p
- hsa-miR-451a
- hsa-miR-550a-3p
- hsa-miR-887-3p

microRNA set: Cytosolic DNA-sensing pathway
